# chemical compound accumulation: increased (phosphatidylinositol bisphosphate)

Organism: Saccharomyces cerevisiae S288C
Source: Saccharomyces Genome Database phenotype annotations

Genes whose perturbation gives this phenotype (1):
- INP51 (phosphoinositide 5-phosphatase INP51): null, classical genetics PMID:9560389

Parent terms: is a chemical compound accumulation: increased
